male meiotic nuclear division
Gallus gallus, Gene Ontology annotations

A cell cycle process by which the cell nucleus divides as part of a meiotic cell cycle in the male germline.

Identifier: GO:0007140
Parent terms: is a meiotic nuclear division; part of male gamete generation
Child terms with annotated genes: male meiosis chromosome segregation (3); male meiosis I (4)
Aspect: biological process
Evidence codes: IBA biological aspect of ancestor; IEA electronic annotation

Genes annotated directly (2):
- MAEL (maelstrom spermatogenic transposon silencer): involved in, IBA
- TEX14 (testis expressed 14, intercellular bridge forming factor): involved in, IEA; IBA

Genes annotated directly: involved in, IEA (7):
- FIGNL1 (fidgetin like 1)
- TESMIN (testis expressed metallothionein like protein)
- A0A8V0Z9W4
- ASZ1 (ankyrin repeat, SAM and basic leucine zipper domain containing 1)
- TDRD9 (tudor domain containing 9)
- HSF5 (heat shock transcription factor 5)
- RBM46 (RNA binding motif protein 46)

Further genes annotated to more specific terms (6):
- HSF2BP (heat shock transcription factor 2 binding protein)
- LOC769510 (uncharacterized LOC769510)
- M1AP (meiosis 1 associated protein)
- MEIKIN (meiotic kinetochore factor)
- MEIOC (meiosis specific with coiled-coil domain)
- TEX11 (testis expressed 11)
